establishment of sister chromatid cohesion
Danio rerio, Gene Ontology annotations

The process in which the sister chromatids of a replicated chromosome become associated with each other during S phase.

Identifier: GO:0034085
Parent terms: is a cell cycle process; part of sister chromatid cohesion
Child terms with annotated genes: establishment of mitotic sister chromatid cohesion (3)
Aspect: biological process
Evidence codes: IBA biological aspect of ancestor

Genes annotated directly (1):
- ddx11 (DEAD/H-box helicase 11): involved in, IBA

Further genes annotated to more specific terms (3):
naa50 nipbla nipblb
